Organism: Homo sapiens
Source: Enrichr library CellMarker Augmented 2021
Set type: marker genes of a cell type
Resource: http://biocc.hrbmu.edu.cn/CellMarker/

Genes (101):
- ABI2 (abl interactor 2)
- ACTL6B (actin like 6B)
- ADCYAP1R1 (ADCYAP receptor type I)
- ADGRA1 (adhesion G protein-coupled receptor A1)
- ADGRB3 (adhesion G protein-coupled receptor B3)
- ADGRL3 (adhesion G protein-coupled receptor L3)
- AMER2 (APC membrane recruitment protein 2)
- APLP1 (amyloid beta precursor like protein 1)
- AQP4 (aquaporin 4)
- ASTN1 (astrotactin 1)
- ATRNL1 (attractin like 1)
- BSN (bassoon presynaptic cytomatrix protein)
- CACNA1B (calcium voltage-gated channel subunit alpha1 B)
- CACNG7 (calcium voltage-gated channel auxiliary subunit gamma 7)
- CADM2 (cell adhesion molecule 2)
- CAMKV (CaM kinase like vesicle associated)
- CCDC177 (coiled-coil domain containing 177)
- CELF3 (CUGBP Elav-like family member 3)
- CLVS2 (clavesin 2)
- CNTN1 (contactin 1)
- CNTN2 (contactin 2)
- CSPG5 (chondroitin sulfate proteoglycan 5)
- CSRNP3 (cysteine and serine rich nuclear protein 3)
- CTNND2 (catenin delta 2)
- DCLK1 (doublecortin like kinase 1)
- DNER (delta/notch like EGF repeat containing)
- DPYSL5 (dihydropyrimidinase like 5)
- EFNB3 (ephrin B3)
- ELAVL3 (ELAV like RNA binding protein 3)
- ERBB4 (erb-b2 receptor tyrosine kinase 4)
- ERC2 (ELKS/RAB6-interacting/CAST family member 2)
- FAXC (failed axon connections homolog, metaxin like GST domain containing)
- FGF12 (fibroblast growth factor 12)
- FZD3 (frizzled class receptor 3)
- GALNT13 (polypeptide N-acetylgalactosaminyltransferase 13)
- GAP43 (growth associated protein 43)
- GPM6B (glycoprotein M6B)
- GRIA2 (glutamate ionotropic receptor AMPA type subunit 2)
- GRIA4 (glutamate ionotropic receptor AMPA type subunit 4)
- GRIK3 (glutamate ionotropic receptor kainate type subunit 3)
- GRM5 (glutamate metabotropic receptor 5)
- INA (internexin neuronal intermediate filament protein alpha)
- KCNC1 (potassium voltage-gated channel subfamily C member 1)
- KCNIP1 (potassium voltage-gated channel interacting protein 1)
- KCNQ2 (potassium voltage-gated channel subfamily Q member 2)
- KIF1A (kinesin family member 1A)
- KIF5A (kinesin family member 5A)
- LRP1B (LDL receptor related protein 1B)
- LRRTM3 (leucine rich repeat transmembrane neuronal 3)
- MAP1B (microtubule associated protein 1B)
- MAP2 (microtubule associated protein 2)
- MAP6 (microtubule associated protein 6)
- MAPK10 (mitogen-activated protein kinase 10)
- MAPK4 (mitogen-activated protein kinase 4)
- MARK1 (microtubule affinity regulating kinase 1)
- MEGF10 (multiple EGF like domains 10)
- NCAN (neurocan)
- NDRG4 (NDRG family member 4)
- NOL4 (nucleolar protein 4)
- NPAS3 (neuronal PAS domain protein 3)
- NXPH1 (neurexophilin 1)
- OPCML (opioid binding protein/cell adhesion molecule like)
- PAK5 (p21 (RAC1) activated kinase 5)
- PAX6 (paired box 6)
- PCDH19 (protocadherin 19)
- PCDH8 (protocadherin 8)
- PCLO (piccolo presynaptic cytomatrix protein)
- PHYHIPL (phytanoyl-CoA 2-hydroxylase interacting protein like)
- PLPPR5 (phospholipid phosphatase related 5)
- PNMA2 (PNMA family member 2)
- POU3F2 (POU class 3 homeobox 2)
- PPM1E (protein phosphatase, Mg2+/Mn2+ dependent 1E)
- PTPRZ1 (protein tyrosine phosphatase receptor type Z1)
- PURG (purine rich element binding protein G)
- RGS8 (regulator of G protein signaling 8)
- SCRT1 (scratch family transcriptional repressor 1)
- SH3GL2 (SH3 domain containing GRB2 like 2, endophilin A1)
- SLC17A6 (solute carrier family 17 member 6)
- SLC35F1 (solute carrier family 35 member F1)
- SLC8A2 (solute carrier family 8 member A2)
- SLITRK1 (SLIT and NTRK like family member 1)
- SNAP25 (synaptosome associated protein 25)
- SNAP91 (synaptosome associated protein 91)
- SNCB (synuclein beta)
- SOX1 (SRY-box transcription factor 1)
- SOX2 (SRY-box transcription factor 2)
- SOX21 (SRY-box transcription factor 21)
- ST8SIA3 (ST8 alpha-N-acetyl-neuraminide alpha-2,8-sialyltransferase 3)
- STMN4 (stathmin 4)
- STOX2 (storkhead box 2)
- SULT4A1 (sulfotransferase family 4A member 1)
- SYT1 (synaptotagmin 1)
- SYT4 (synaptotagmin 4)
- TAGLN3 (transgelin 3)
- TMEM151B (transmembrane protein 151B)
- TMEM178B (transmembrane protein 178B)
- TMEM179 (transmembrane protein 179)
- TMEM59L (transmembrane protein 59 like)
- TRIM2 (tripartite motif containing 2)
- TUBB2B (tubulin beta 2B class IIb)
- ZDHHC22 (zDHHC palmitoyltransferase 22)

Gene list: Neuronal Progenitor cell:Undefined
